transcription preinitiation complex assembly
Danio rerio, Gene Ontology annotations

The formation of a large multiprotein-DNA complex that self-assembles on gene promoter through the sequential recruitment of the general initiation factors that compose the preinitiation complex (PIC). The PIC engages the RNA polymerase on its DNA template strand and sparks polymerization of the first few RNA nucleotides.

Identifier: GO:0070897
Synonyms: DNA-dependent transcriptional preinitiation complex assembly; DNA-templated transcriptional preinitiation complex assembly
Parent terms: is a protein-DNA complex assembly; part of DNA-templated transcription initiation
Child terms with annotated genes: RNA polymerase I preinitiation complex assembly (3); RNA polymerase II preinitiation complex assembly (4); RNA polymerase III preinitiation complex assembly (2)
Aspect: biological process
Evidence codes: IEA electronic annotation

Genes annotated directly (2):
- brf1b (BRF1 general transcription factor IIIB subunit b): involved in, IEA
- brf2 (BRF2 general transcription factor IIIB subunit): involved in, IEA

Further genes annotated to more specific terms (9):
bdp1 taf1 taf1b taf1c taf2 taf6l taf9 ubtf zgc:162472
